NRP1 (Homo sapiens): relations recorded in MSigDB transcription factor motif sets

NRP1 has its expression controlled by CDC5L; CDX2; ELF1; ELF2; ESRRA; ETS2; ETV4; FOXD3; FOXO4; FOXQ1; GATA4; HNF1A; HNF4A; HOXA4; HOXA9; IRF1; IRF7; LHX3; MAZ; MECOM; MEIS1; NFE2L1; NR1H4; PDX1; POU1F1.
NRP1 has its expression controlled by POU2F1; POU3F2; PRRX2; RORA; SMAD1; SOX5; SPI1; SRY; STAT5A; STAT5B; TEF; VSX1; ZEB1.